# SCAND1 (SCAN domain containing 1)

Organism: Homo sapiens
Source: RegNetwork

Targets (9):
ZKSCAN7, ZNF202, ZNF165, ZSCAN32, ZSCAN20, ZSCAN21, ZNF24, ZNF263, MZF1
